# glucose-6-phosphatase activity

Organism: Mus musculus
Source: Gene Ontology annotations
Aspect: molecular function
Evidence codes: IBA biological aspect of ancestor; IDA direct assay; IEA electronic annotation; IMP mutant phenotype; ISA sequence alignment; ISO sequence orthology; ISS sequence or structural similarity

Catalysis of the reaction: D-glucopyranose 6-phosphate + H2O = D-glucose + phosphate. D-glucopyranose is also known as D-glucose 6-phosphate.

Genes annotated directly (4):
- G6pc1 (glucose-6-phosphatase catalytic subunit 1): enables, IDA (occurs in liver) PMID:10625614; IMP (occurs in liver) PMID:10625614; IDA (occurs in liver) PMID:10787428; IDA PMID:11121425; 11 more
- G6pc2 (glucose-6-phosphatase, catalytic, 2): enables, IDA PMID:14722102; IMP PMID:23274894; IEA; IBA; 1 more
- G6pc3 (glucose 6 phosphatase, catalytic, 3): enables, IDA PMID:15661744; IDA (part of gluconeogenesis; occurs in endoplasmic reticulum) PMID:15661744; IEA; IBA; 2 more
- Impa1 (inositol (myo)-1(or 4)-monophosphatase 1): enables, ISS; IEA; ISO

Identifier: GO:0004346
Parent terms: is a sugar-terminal-phosphatase activity
